GO term: regulation of centrosome duplication
Species: Gallus gallus
Database: Gene Ontology annotations
Description: Any process that modulates the frequency, rate or extent of centrosome duplication. Centrosome duplication is the replication of a centrosome, a structure comprised of a pair of centrioles and peri-centriolar material from which a microtubule spindle apparatus is organized.
Identifier: GO:0010824
Parent terms: is a regulation of centrosome cycle
Regulates: regulates centrosome duplication
Child terms with annotated genes: positive regulation of centrosome duplication (1); negative regulation of centrosome duplication (9); regulation of centriole replication (17)
Aspect: biological process
Evidence codes: IBA biological aspect of ancestor; IEA electronic annotation; ISS sequence or structural similarity

Genes annotated directly (2):
- CHORDC1 (cysteine and histidine rich domain containing 1): involved in, ISS; IEA
- NPM1 (nucleophosmin): involved in, IBA

Genes annotated directly: involved in, IEA (15):
- CEP120 (centrosomal protein 120)
- CEP131 (centrosomal protein 131)
- CHMP1B (charged multivesicular body protein 1B)
- CHMP2A (charged multivesicular body protein 2A)
- CHMP2B (charged multivesicular body protein 2B)
- CHMP3 (charged multivesicular body protein 3)
- CHMP4C (charged multivesicular body protein 4C)
- CHMP5 (charged multivesicular body protein 5)
- FBXW5 (F-box and WD repeat domain containing 5)
- GEN1 (GEN1, Holliday junction 5' flap endonuclease)
- NAT10 (N-acetyltransferase 10)
- PKHD1 (polycystic kidney and hepatic disease 1 (autosomal recessive))
- SIRT1 (sirtuin 1)
- VPS4B (vacuolar protein sorting 4 homolog B)
- XRCC3 (X-ray repair cross complementing 3)

Further genes annotated to more specific terms (20):
CEP76, TMEM67, ALMS1, SASS6, KAT2A, CCNF, CDK5RAP2, NUP62CL, CEP295, SAXO6, SPICE1, CENPJ, TRIM37, POC1B, ROCK2, RBM14, KAT2B, STIL, CCDC84, PLK2
